# mitochondrial ADP transmembrane transport

Organism: Saccharomyces cerevisiae S288C
Source: Gene Ontology annotations
Aspect: biological process
Evidence codes: IDA direct assay; IEA electronic annotation

The process in which ADP is transported across a mitochondrial membrane, into or out of the mitochondrion.

Genes annotated directly (1):
- PET9 (ADP/ATP carrier protein PET9): involved in, IDA PMID:17056710; IDA PMID:17566106; IDA PMID:17572439; IEA

Genes annotated directly: involved in, IEA (4):
AAC1, AAC3, ODC1, ODC2

Identifier: GO:0140021
Parent terms: is a ADP transport; is a purine-containing compound transmembrane transport; is a nucleotide transmembrane transport
